# increased protein localization to centromere outer repeat

Organism: Schizosaccharomyces pombe
Source: PomBase single-locus phenotype annotations

A cell phenotype observed in the vegetative growth phase of the life cycle in which the localization of a protein to the centromere outer repeat regions of a chromosome is increased.

Genes whose perturbation gives this phenotype (7):
- clr3 (class 2 histone deacetylase Clr3): clr3delta (deletion, Chromatin immunoprecipitation experiment) PMID:21892171
- clr4 (histone lysine H3-K9 methyltransferase (Suv39) Clr4): clr4delta (deletion, Chromatin immunoprecipitation experiment) PMID:41525994
- cnp1 (centromere-specific histone H3 CENP-A): cnp1+ (wild_type, Overexpression, Chromatin immunoprecipitation experiment) PMID:23936074
- epe1 (Jmjc domain-containing protein Epe1): epe1+ (wild_type, Overexpression, Chromatin immunoprecipitation experiment) PMID:30573453
- eri1 (double-strand siRNA ribonuclease Eri1): eri1delta (deletion, Chromatin immunoprecipitation experiment) PMID:16797182
- lem2 (LEM domain nuclear inner membrane protein Heh1/Lem2): lem2delta (deletion, Chromatin immunoprecipitation experiment) PMID:26744419
- sgf73 (SAGA complex deubiquitinating submodule subunit Sgf73): sgf73delta (deletion, Chromatin immunoprecipitation experiment) PMID:26443059

Further genes annotated to more specific terms (12):
msc1, hht2, mit1, cdc20, set1, cul4, ago1, chp2, hht1, hht3, rhp6, clr1

Identifier: FYPO:0003009
Synonyms: increased protein localisation to centromere outer repeat; increased protein localisation to centromeric outer repeat region; increased protein localization to centromere outer repeat during vegetative growth; increased protein localization to chromosome, centric outer repeat region; increased protein localization to chromosome, centromeric outer repeat region
Parent terms: is a abnormal protein localization to centromere during vegetative growth; is a increased protein localization to chromosome during vegetative growth
Child terms with annotated genes: increased protein localization to heterochromatin at centromere outer repeat region (15)
